microRNA set: IkBA variant leads to EDA-ID
Species: Homo sapiens
Database: miEAA, miRPathDB Reactome mature

microRNAs (2):
- hsa-miR-15a-5p
- hsa-miR-199a-5p
